GO term: protein lysine delactylase activity
Species: Canis lupus familiaris
Database: Gene Ontology annotations
Description: Catalysis of the reaction: H2O + N6-lactoyl-L-lysyl-[protein] = (S)-lactate + L-lysyl-[protein].
Identifier: GO:0160216
Parent terms: is a catalytic activity, acting on a protein; is a deacylase activity
Aspect: molecular function
Evidence codes: IEA electronic annotation

Genes annotated directly (3):
- HDAC2 (histone deacetylase 2): enables, IEA
- HDAC1 (histone deacetylase 1): enables, IEA
- HDAC3 (histone deacetylase 3): enables, IEA
